Organism: Mus musculus
Source: TFLink, small- and large-scale evidence

Targets (1):
Oprd1

Transcription factor: Mbd2 (methyl-CpG binding domain protein 2)
